Organism: Mus musculus
Source: miEAA, miRTarBase mature

microRNAs (2):
mmu-miR-5101, mmu-miR-582-3p

microRNA set: Zim1
